Gene group: Beta catenin destruction complex apc variant (DES-C)
Species: Drosophila melanogaster
Database: FlyBase gene groups
Identifier: FBgg0000896
Parent terms: subgroup of Beta catenin destruction complexes (DES)

Members (4):
- Axn (Axin)
- CkIalpha (Casein kinase Ialpha)
- sgg (shaggy)
- Apc (APC-like)
